Disease: cataract 39 multiple types
Species: Homo sapiens
Database: Rat Genome Database disease ontology annotations
Description: A cataract that has material basis in heterozygous mutation in the CRYGB gene on chromosome 2q34.
Identifier: DOID:0110236
Synonyms: autosomal dominant cataract 39 multiple types; autosomal dominant cataract, multiple types 2; CTRCT39
Parent terms: is a autosomal dominant disease; is a cataract
Evidence codes: IAGP association of genotype and phenotype; ISS sequence or structural similarity

Genes annotated directly (1):
- CRYGB (crystallin gamma B): IAGP from OMIM; ISS from MouseDO
